ece2
Homo sapiens, Harmonizome dataset GeneRIF Biological Term Annotations

endothelin converting enzyme 2. This gene encodes a member of the M13 family, which includes type 2 integral membrane metallopeptidases. The encoded enzyme is a membrane-bound zinc-dependent metalloprotease. The enzyme catalyzes the cleavage of big endothelin to produce the vasoconstrictor endothelin-1, and plays a role in the processing of several neuroendocrine peptides. It may also have methyltransferase activity. Alternative splicing results in multiple transcript variants. [provided by RefSeq, Aug 2013] (NCBI Entrez Gene Database, 9718)

Set type: biological term
Association: gene-biological term associations from literature-supported statements describing functions of genes
Measurement: association by literature curation

Genes (12):
- PLAT (plasminogen activator, tissue type)
- MMP3 (matrix metallopeptidase 3)
- NR1H2 (nuclear receptor subfamily 1 group H member 2)
- TTR (transthyretin)
- ECE1 (endothelin converting enzyme 1)
- PLG (plasminogen)
- LRP1 (LDL receptor related protein 1)
- ECE2 (endothelin converting enzyme 2)
- MMEL1 (membrane metalloendopeptidase like 1)
- AGER (advanced glycosylation end-product specific receptor)
- MMP9 (matrix metallopeptidase 9)
- NR1H3 (nuclear receptor subfamily 1 group H member 3)
